# PMC7272533 F1

Organism: Homo sapiens
Source: Enrichr library PFOCR Pathways 2023
Set type: genes read from a pathway figure of a published paper
Resource: https://pfocr.wikipathways.org/

Genes (32):
REL PLAT FOS NACA POR ACADS PTMS MEST CYCS MMP2 FAS RELA LARS1 LCK PRKCA BAD CHUK JUN CA1 ATR TRIL PTEN DES ACR FADD
IL18 ATF3 NR1I3 CAT AARS1 DEK BAX

Study: PMC7272533
